# 15770701-Table1

Organism: Homo sapiens
Source: Harmonizome dataset GeneSigDB Published Gene Signatures
Set type: PubMedID
Association: gene-PubMedID associations by PubMedID of publication reporting gene signature
Measurement: association by data aggregation

Genes (13):
CD74 CD83 CLEC7A DCSTAMP DCTN2 GAPDH HLA-DMA HLA-DMB IFI30 IL1B LAMP3 PRKRA RNASE6

Study: PMID:15770701
Link: http://genesigdb.org/genesigdb/signaturedetail.jsp?signatureId=15770701-Table1
